# Spindle Cell Neoplasm

Organism: Homo sapiens
Source: DisGeNET, all sources
Class: Neoplastic Process

Score below 0.1, mostly text-mined (19):
CD34, ACTB, S100A1, S100B, ALK, CTNNB1, KIT, DES, EWSR1, CD99, PTEN, RET, STAT6, VEGFA, NCOA4, FGF23, KHDRBS1, RBPMS, SETD2

UMLS: C1336052
